# GATAD2B (GATA zinc finger domain containing 2B)

Organism: Homo sapiens
Source: ChEA3 tissue library, urinary
Content: genes co-expressed with the factor in samples of this tissue

Co-expressed genes (300):
FAM193A, PRRC2C, R3HDM1, ATXN2, NCOA6, SETD5, SRRM1, ATXN7, POGZ, PHACTR4, CASP2, RAD54L2, BRD4, PRPF3, CNOT4, ARID1A, PHF12, RBM33, EMSY, ZNF746, SRSF4, SRCAP, OTUD4, POU2F1, OTUD7B,
KANSL1, KMT2A, KIF1B, GPATCH8, SIN3A, MARK3, CREBBP, RPRD2, SFPQ, UBAP2L, NR5A2, RUBCN, USP49, SMG7, PAPOLG, SNX27, ABI2, LARP4B, TUT4, TUBGCP4, LRCH3, SETD2, EYA3, YLPM1, AGO1,
ZFHX2, UBN2, UBE4B, PAXIP1, CLK2, TNFRSF13C, ARNT, MASP2, MTF1, METTL22, RBM28, NCBP3, EP400P1, NCOR1, KAT6A, MAK, USF3, MECP2, PROSER3, CRLF3, TBP, SMARCC2, RP11-597D13.7, GTPBP1, TENT4A,
VPS53, KANSL3, RC3H1, CHD2, PBRM1, ANKRD17, SIMC1, POM121C, CD160, MSL2, IL12RB2, RP11-687F6.4, ZSCAN22, C3orf62, DCAF16, GID4, DBF4B, NKTR, EP300, DDX39B, ST7L, KIF18B, NSUN4, SEC61A2, SRRM2,
ARL10, MNT, GLRA1, USP4, ZCCHC8, LETM2, KHDC4, XRN1, CSNK2A2, ZNF619, MYO18A, TSSK3, EMC3-AS1, TNRC6B, UBP1, RPL32P3, IPO9, TJAP1, PRDM2, FAM229A, HNRNPH1P1, SIK3, ANKRD44, RP11-503N18.5, ZC3H14,
HOOK3, TFAP4, NEK4, ZNF621, RP11-288H12.3, ZC3H18, CEP97, BCORL1, RBBP5, TCF7, EBLN2, RP11-95J11.1, CLK3, PSMD10P2, SMYD4, KMT2E, FAM178B, MYSM1, RNFT2, MAP3K12, SAMD4B, WAC, BCL2L11, KAT7, SAP130,
TCEANC2, SFSWAP, IGHVII-23-1, DPF2, CD22, LATS1, RP11-644F5.10, PLAGL2, ANKHD1, ARGFXP2, GMEB1, NRDE2, TRAPPC2, TMEM108, CTD-2583A14.11, ACVR2B, PUM1, HNRNPA3P9, HIVEP1, CEP104, AGO3, TRMT10B, FBXL20, LRIG2, ETF1P2,
GINS4, CNOT3, SFMBT1, CIART, INTS4, GARRE1, CENATAC, LA16C-431H6.6, SEC24B, LY6G5B, PRR3, EP400, FNBP4, INPP5B, ZNF852, FOXJ3, AMD1P4, RP11-10L12.2, DDX50P1, FAM117B, UQCRHL, RFTN2, LINC02210, ZNF326, MDM4,
AK9, POLR1A, DBIL5P2, MED28, SENP5, DCAF1, CCL16, ARID4B, MAP3K19, ATP6V0A2, CBFA2T2, ASH1L, ARIH1, TLE4, CTA-331F8.1, SLC25A41, C2CD3, NOL9, KCNJ14, KIF24, ATP6V0CP1, LIN54, GIGYF2, RBM5, CPSF7,
SF1, RILPL1, CBX5, SERTAD2, ISG20L2, PUS10, IBA57, WDR97, CEP135, SNX29P2, AL365202.1, LEP, SATB2, CLASP1, TAF8, EIF4G3, AC010287.1, ZNF587, NSRP1, TMCO6, MLLT10, SPMIP3, SCLY, MED12, PRORSD1P,
TLCD3B, KLHDC4, KLHL6, TRAF5, SMG9, S1PR2, CCDC163, MSH5, CRTC2, MYCBPAP, OTUD3, POLG2, TCHP, KCNRG, ART3, SNIP1, ZNF70, ZNF620, DOCK7, ZNF8, FBLN7, RNF125, GRM6, RP11-490K7.4, CDK12,
LAT2, NIM1K, RP11-386I23.1, ZNF445, ZKSCAN8, TFDP2, BTBD18, RP11-44F14.1, RP11-34P1.1, LLNLR-304A6.2, PNLIPRP1, PTBP2, RD3, TVP23C, GABPB2, RBBP6, THOC5, SYT5, KCTD19, CHD7, PIP5K1A, MTPAP, DAZAP1, RFX2, TERB2
